Gene list: organic anion transmembrane transporter activity (GO:0008514)
Species: Caenorhabditis elegans
Database: WormEnrichr library GO Molecular Function 2018
Set type: genes annotated to a Gene Ontology molecular function

Genes (22):
- F17E5.2 (putative calcium-binding mitochondrial carrier F17E5.2)
- F21G4.1 (Solute carrier organic anion transporter family member)
- F47E1.2 (Solute carrier organic anion transporter family member)
- F47E1.4 (Solute carrier organic anion transporter family member)
- F53B1.8 (Solute carrier organic anion transporter family member)
- F55A11.4 (EF-hand domain-containing protein)
- K02G10.5 (Solute carrier organic anion transporter family member)
- nstp-1 (UAA transporter)
- nstp-2 (UDP-xylose and UDP-N-acetylglucosamine transporter)
- pst-1 (Adenosine 3'-phospho 5'-phosphosulfate transporter 1)
- pst-2 (Adenosine 3'-phospho 5'-phosphosulfate transporter 2)
- srf-3 (UDP-galactose/UDP-N-acetylglucosamine transporter srf-3)
- sulp-1 (STAS domain-containing protein)
- sulp-2 (STAS domain-containing protein)
- sulp-3 (Sulfate permease family protein 3)
- sulp-4 (STAS domain-containing protein)
- sulp-5 (STAS domain-containing protein)
- sulp-6 (STAS domain-containing protein)
- sulp-7 (SLC26A/SulP transporter domain-containing protein;STAS domain-containing protein)
- sulp-8 (STAS domain-containing protein)
- Y32F6B.1 (Solute carrier organic anion transporter family member)
- Y70G10A.3 (Solute carrier organic anion transporter family member)
